Organism: Mus musculus
Source: Mouse Genome Informatics, Mammalian Phenotype annotations of single-gene genotypes

Genes whose perturbation gives this phenotype (8):
- Hps5 (HPS5, biogenesis of lysosomal organelles complex 2 subunit 2): Hps5<ru2-3Btlr>/Hps5<ru2-3Btlr>
- Kitl (kit ligand): Kitl<Sl>/Kitl<+>; Kitl<sl-24J>/Kitl<sl-24J>
- Mut1139: Mut1139/Mut1139<+>
- Mut1679: Mut1679/Mut1679<+>
- Mut607: Mut607/Mut607<+>
- Rack1 (receptor for activated C kinase 1): Rack1<tm1Sbif>/Rack1<+> PMID:23212600
- Sox10 (SRY (sex determining region Y)-box 10): Sox10<M2J>/Sox10<+>; Sox10<M2Btlr>/?; Sox10<gt>/Sox10<gt> PMID:25399070
- Tas6: Tas6/Tas6<+>

Phenotype: decreased foot pigmentation
visually detectable dilution of pigment present on the foot surface
Identifier: MP:0011568
Parent terms: is a hypopigmentation; is a abnormal foot pigmentation
